regulation of macromolecule metabolic process (GO:0060255)
Drosophila melanogaster, FlyEnrichr library GO Biological Process 2018

Set type: genes annotated to a Gene Ontology biological process

Genes (112):
aly, apt, Asx, Awh, B52, bel, brk, BRWD3, bsk, can, Cdk1, Cdk2, CG10366, CG11560, CG12219, CG14005, CG14252, CG15073, CG1603, CG18766, CG30020, CG42366, CG4282, CG4707, CG6254,
CG7239, CG7368, CG8388, CG8565, CG9932, Chi, cocoon, corto, Cp190, Csl4, Ctr9, D, Dfd, Dis3, disco, Doc1, E(bx), E(var)3-9, Eip75B, ems, en, Erk7, fne, G9a, gcm,
gt, Hr51, Hrb27C, Hrb87F, Hrb98DE, Ibf2, Ino80, jigr1, kmg, kn, Lim1, mbl, Mef2, MESR4, mia, msi, Mtr3, nclb, nht, nmo, Oga, p38a, p38b, p38c, Pitslre,
pros, pzg, Rb97D, Rbp1, Rbp1-like, Rbp4, Rbp6, rgr, rl, Rrp4, Rrp40, Rrp46, Rrp47, Rrp6, Rsf1, sa, Sap130, SC35, SF2, Sf3b5, Ski6, SLIRP2, slp1, sov, sqd,
Srp54, SRPK, Srpk79D, ssp, sxc, TBPH, Tip60, Tob, tra2, tup, vers, x16
